GO term: regulation of mitochondrion organization
Species: Schizosaccharomyces pombe
Database: Gene Ontology annotations
Description: Any process that modulates the frequency, rate or extent of a process involved in the formation, arrangement of constituent parts, or disassembly of a mitochondrion.
Identifier: GO:0010821
Synonyms: regulation of mitochondrion organisation
Parent terms: is a regulation of organelle organization
Regulates: regulates mitochondrion organization
Child terms with annotated genes: regulation of mitochondrial fusion (1); regulation of mitochondrial fission (3); positive regulation of mitochondrial DNA metabolic process (1)
Aspect: biological process
Evidence codes: IMP mutant phenotype

Genes annotated directly (1):
- pom2 (DYRK family protein kinase Pom2): involved in, IMP PMID:22174761

Further genes annotated to more specific terms (5):
- ipp1 (inorganic pyrophosphatase)
- rim1 (single-strand DNA-binding protein Rim1)
- ubc8 (ubiquitin conjugating enzyme Ubc8)
- SPOM_SPBC32F12.07C (MARCH family ubiquitin-protein ligase E3)
- yta4 (ATPase Msp1)
